# Wnt signalosome

Organism: Bos taurus
Source: Gene Ontology annotations
Aspect: cellular component
Evidence codes: IEA electronic annotation

A multiprotein protein complex containing membrane-localized Wnt receptors and cytosolic protein complexes, which is capable of transmitting the Wnt signal. Contains at least a Wnt protein, LRP5 or LRP6, a member of the Frizzled (Fz) family, Axin and and a Dishevelled (DVL) protein.

Genes annotated directly: part of, IEA (6):
AXIN1, GSK3B, RECK, LRP6, DVL1, LRRK2

Identifier: GO:1990909
Synonyms: LRP5/6 signalosome; Wnt signalosome complex; Wnt-LRP5/6 signalosome
Parent terms: is a protein-containing complex
